Organism: Homo sapiens
Source: Enrichr library Rare Diseases AutoRIF ARCHS4 Predictions
Set type: genes associated with a disease
Resource: https://amp.pharm.mssm.edu/geneshot/

Genes (200):
A1BG, A1CF, ABCB11, ABCB4, ABCC6, ABCG5, ABCG8, ACMSD, ACOT12, ACSM2A, ACSM2B, ACSM5, ADH1A, ADH1C, ADH4, ADH6, AFM, AGT, AGXT, AGXT2, AKR1C4, AKR1C8, ALB, ALDH1L1, ALDH4A1,
AMBP, AMDHD1, ANG, ANGPTL3, AOX1, APCS, APOA5, APOC1, APOC2, APOC3, APOC4-APOC2, APOF, APOH, ARG1, ASGR1, ASGR2, ASPG, BAAT, BHMT, BHMT2, C2, C3P1, C4A, C4B, C4BPA,
C4BPB, C5, C6, C8A, C8B, C9, CES1, CFB, CFH, CFHR1, CFHR2, CFHR3, CFHR4, CFHR5, CFI, CP, CPB2, CPN1, CPN2, CYP2A6, CYP2B6, CYP2C19, CYP2C8, CYP2C9, CYP2D6,
CYP2E1, CYP4A11, CYP4A22, CYP4F2, CYP4F3, CYP8B1, DMGDH, DPYS, EHHADH, EPHX1, F11, F12, F13B, F2, F5, F7, F9, FCN2, FGA, FGB, FGG, FGL1, FMO3, FMO5, FTCD,
G6PC1, GBP7, GCKR, GJB1, GLYAT, GLYATL1, GLYCTK, GNMT, GYS2, HABP2, HAO1, HAO2, HGD, HGFAC, HP, HPD, HPN, HPR, HPX, HRG, HSD17B6, IGFALS, INHBC, ITIH1, ITIH2,
ITIH3, ITIH4, KLKB1, KNG1, LPA, LRG1, MASP2, MAT1A, MBL2, MST1, MST1P2, MTND4P20, NR1I2, OIT3, ORM1, ORM2, PAH, PCK1, PCSK6, PGLYRP2, PIPOX, PLG, PLGLB2, PON1, POR,
PROC, PRODH2, PROS1, RDH16, RGN, RP11-35N6.6, RP4-608O15.3, RP5-966M1.6, SAA2-SAA4, SAA4, SARDH, SDS, SEC16B, SERPINA1, SERPINA10, SERPINA3, SERPINA4, SERPINC1, SERPIND1, SERPINF2, SHMT1, SLC17A2, SLC22A1, SLC22A10, SLC22A7,
SLC25A47, SLC27A2, SLC27A5, SLC2A2, SLC38A3, SLCO1B1, ST6GAL1, STAB2, SULT2A1, TAT, TDO2, TF, TFR2, TMPRSS6, TMT1A, UGT1A1, UGT1A3, UGT1A4, UGT2B10, UGT2B4, UGT2B7, UPB1, UROC1, VNN1, VTN

Gene set: Neonatal systemic lupus erythematosus
